Complicated pneumoconiosis
Homo sapiens, Enrichr library DisGeNET

Set type: genes associated with a disease
Resource: https://www.disgenet.org

Genes (11):
CADM1, GSTK1, GSTP1, GSTT1, ICAM1, IL1A, IL1B, IL6, SLCO6A1, TNF, VEGFA
